# MESP2 (mesoderm posterior bHLH transcription factor 2)

Organism: Homo sapiens
Source: ChEA3 tissue library, heart
Content: genes co-expressed with the factor in samples of this tissue

Co-expressed genes (300):
SHISAL2B, FGF17, DLL3, WNT3A, CER1, DKK4, TBX6, MIXL1, NOTUM, MEPE, LZTS1, EVX1, MESP1, EOMES, TNS4, NTS, RIPPLY2, GRP, LHX1, MSGN1, HMX1, GSC, TBXT, WNT8A, ZAP70,
SP5, GAPDHP46, MIR9-1HG, HPDL, GAPDHP37, CDX4, SNAI1, CHGA, TAGLN3, CNGA4, CYP26A1, RFPL2, GAPDHP44, FZD10, GAL, CA2, GLIPR1L1, TMPRSS11E, DRD5, KCNF1, PRR23D1, ADRA2C, CTD-2311M21.2, GAPDHP29, APLNR,
RRP9, RP11-44N17.1, KCNK17, DLX2, GAPDHP63, CDX1, MMP9, ZIC2, ARHGAP40, KRT16P1, RPSAP53, AC019097.7, PDE6G, CDC20P1, PLSCR2, AC018738.2, HSPA8P8, CTB-147C22.3, SPATA16, PYDC1, CRYBB1, BCL2L12, KRT16P2, NCAN, KRT16P3,
CD1D, FGF4, RP11-147K6.2, CNTFR, TCF7, PKM, UBE2SP2, VRTN, CAPG, LLNLF-173C4.2, OR52A1, KCNG1, C1orf94, BARX1, SFN, GMPSP1, LGALS7B, NUDT15, RPL5P8, RP4-765C7.2, EBI3, LIMD2, PRELID1P1, PRR23D2, FSCN1,
EMX1, ETV4, ADGRB1, TUBB3, GBX2, DRC7, TUBB2B, PYCARD, KIF21B, CDX2, ALYREF, MSX1, PPIAP31, RPL29P2, TUBB8B, SP7, TRBC2, HMGA1P1, RPSAP11, LY6G6D, TUBB2A, TMEM132D, CTC-458A3.1, KCNQ2, MAGEB17,
CDC20, TEDC2, SOCS1, GALE, GAD1, PES1, NECAB2, SLC25A22, RBP1, TUBB8P6, ZIC3, SLC32A1, UNC93B6, RPL3P2, COL9A2, GNG4, HCRTR2, RPL17P20, MATN4, CTA-351J1.1, SUSD3, SPANXD, SNRPB, KCNK5, GAPDHP65,
RP11-169K16.8, CLMB, BSCL2, LSR, AC007365.4, RP11-554D14.4, RP11-34P13.15, GALNT14, EEF1A1P17, RP11-543B16.2, FABP5P1, PGK1P2, NPM1P9, MMP13, PSRC1, RCE1, GRM4, SMIM24, NODAL, SLC35F3, SNRPEP2, AC079250.1, SOX14, NUDT1, ENO1,
FGF3, C11orf98, MTFP1, IPO4, CTB-102L5.4, RP1-228H13.1, RP11-538P18.1, EEF1GP1, CRYGD, CCDC137, PPP1R17, TMEM216, RP11-166J22.1, RPS2, SLC5A6, SEMG1, LRRC3, ZNF581, FUOM, DUSP4, UPP1, ARPC3P2, RPL10L, LYPLA2, SYT5,
PYM1, FBL, ZFP42, RAB38, HLA-G, CUZD1, RPS4XP19, PKMYT1, PLAU, PALM3, RPL8, RAX, F2RL1, RTBDN, C1QBP, RNASEH2A, FKBP1B, PRELID1, PKP3, LSM2, CRABP2, ROR2, GPRIN1, POP7, EPHA1,
SLC39A1, NKX1-2, RPLP0, CORO2A, LLNLF-176F2.1, PPP2R2C, KB-1683C8.1, SSC4D, ABRACL, DISP3, SNCB, AC083899.3, CDA, CRMP1, GAPDH, ZNF165, MEIS3, P3H2, GPR143, NGEF, DUSP5, RP11-356M20.1, RP11-371A22.1, ACTG1, ASS1,
CCNE1, RPS18, UBE2C, WDR4, LTB, RPSAP46, RPSA, PTPRN, UTP18, WDR18, RPL7AP66, WNT3, STX3, HMGA1, ALPL, RPUSD1, EPHX3, RP11-126D17.1, SNRPA, SPANXB1, EEF1A1P34, PFN1, NLE1, ARL14, CLIC1,
ADA, CRABP1, VGF, RP11-51O6.1, TUBB2BP1, ZMYND19, RPS6KA1, FOXA3, BYSL, CLDN6, GRIK4, ENO1P1, KREMEN2, FOXN4, RPS2P5, SPANXC, MYBL2, UNC5A, TGIF1, TRIM65, RP11-104D3.2, NPM3, COL13A1, GAL3ST1, TOP1MT
